# PMC8226033-Table 8.XLSX-CC-Up-Unnamed 6

Organism: Homo sapiens
Source: Enrichr library Rummagene signatures
Set type: gene sets mined from supplementary tables of open-access papers
Resource: https://rummagene.com/

Labelled up (471):
ERCC1, NCAPD2, RRS1, CHD5, RUNX2, NOL6, NUF2, ZRANB3, UBE2B, TRIM24, ERCC5, GABPA, MMS22L, PRIM1, FOXC1, ORC6, BUD31, ANP32E, POT1, EME2, PURA, CDK12, TTN, HNRNPC, PPP1CC,
PBRM1, YY1, HMGB2, HNRNPK, TONSL, HMGXB4, CENPC, TOP2A, RXRA, BAZ1A, KASH5, KIFAP3, NIPBL, DLX5, HNRNPCL2, PRKDC, DPF2, HSPA2, SETX, TEN1, TOPBP1, ZBTB7A, BUB1, ORC4, BRCA2,
MBD3, NACC2, PAWR, WDHD1, BLM, THOC7, ASXL1, SLX1A, SATB1, CNOT12, LRPPRC, TREX1, AURKB, ADD3, INO80C, MSH2, MPHOSPH8, RARA, PML, ENC1, PHF12, TUBG1, ACTR8, SSB, CHD4,
SMARCA2, STAG3, SP1, RAD9B, IHO1, CHMP1A, E2F1, PCGF2, MCM4, POLR3GL, TCF4, ING2, NFATC1, POLD2, MCM2, AGO3, RGS12, MCM7, YY2, POLE2, RAD21, FER, RAD50, EED, SRF,
RUVBL2, USP3, IRF1, CHRAC1, RPA3, TP53, MAX, NSMF, KAT7, REPIN1, POLE, ING3, HDAC2, BAZ1B, HMGB3, SMC1A, DMC1, TBP, RAD51, UHRF1, KAT2A, MUC1, APTX, CDK1, ALYREF,
KDM1A, WBP2, GATAD2B, CENPB, PPP1CB, POLR2B, SMAD3, CREBBP, DDX12P, E2F4, CENPA, ASXL3, IPO4, RBBP7, ZNF385A, DSN1, FEN1, NCAPD3, XRCC6, SWI5, MCM5, DPF1, UCHL5, BRD4, ESCO2,
FIGNL1, POLA1, TERF2IP, KAT6A, HUS1, YEATS4, CDK13, SYCE2, BRMS1L, TRNP1, THOC6, RIF1, SMARCD3, TCP1, MORF4L1, TAF1, INCENP, ACTR5, HIRA, HAT1, TP53BP1, SCRT2, H1-0, MLH1, NHP2,
WRN, SLX1B, MYOCD, DCLRE1A, TARDBP, THOC3, CHEK1, EXOSC9, NEK2, SNAI2, STAT1, TIMELESS, DNA2, BRD9, TAF5, TELO2, CCAR2, MIS12, CDC45, MCRS1, MCM6, REC8, DFFB, LDB1, RPA2,
GINS1, IKZF1, POLD4, SIRT1, PCNA, GATAD2A, NIFK, TCF7, CHAF1B, IK, TFPT, SMARCC2, SPIDR, XPA, PLRG1, RARG, DHX9, SMARCD2, CSNK2A3, ACTL6B, CTNNB1, SUV39H1, CBX8, KLF2, HMBOX1,
CENPO, XRCC1, ESR1, NCOR1, PRPF19, SFR1, SPI1, HDAC1, ZBTB18, BUB1B, UPF1, CALCOCO1, POLD3, ERCC4, RCC1, NABP2, P3H4, PINX1, THRB, SMARCA5, SLX4, ACTB, ZEB2, LRIF1, TCF7L2,
MEF2C, PAX6, SUDS3, NFRKB, MTA3, RB1, UBE2I, SIN3A, SIRT7, TERF1, SUZ12, CBX7, MXD1, MIS18BP1, KDM4C, POLR3D, WDR82, WRNIP1, SS18L1, ATRX, TOP1, PHF10, CDC73, MTA2, TRRAP,
LIG4, MEF2A, MCM3, TCF12, INO80B, CECR2, BCAS2, ACD, PLK1, NDC80, EP400, H3-5, RAD17, ETV3, INO80E, TTI2, EHMT2, DPF3, RAD9A, SETD1A, PLCB1, UBE2A, SETD3, PARP1, RAD51AP1,
LRWD1, ETAA1, CPSF6, HEY2, NFATC2, KLHDC3, ASXL2, TAF4, NCAPH, TERT, RUVBL1, ASF1B, MEF2D, TP63, ARID1B, SRCAP, GINS4, MCMBP, TERF2, RSPH1, SYN1, TRPS1, SYCP2, SMC3, PRIM2,
USF1, HDAC8, DVL3, MCM10, ZNHIT1, ASF1A, XRCC5, RBMX, CBX1, CBX3, NUCKS1, SMARCAL1, TERB1, KMT5B, BRMS1, RSF1, MBD2, BRCA1, GINS2, EZH2, DFFA, XRCC3, KLF4, NASP, NBN,
MEI4, TIPIN, CREB3L1, CTC1, NCOA3, MSH6, NRIP1, CREB1, NAT10, INO80, ACTL6A, TBX6, DDX11, ORC5, RAD51D, AR, NABP1, ZMIZ2, KAT6B, BIRC5, ALKBH1, SIRT2, TCF3, CBX5, HNRNPU,
CDK9, RPA1, KMT5C, JUN, TNKS2, PURB, PPARGC1A, POLR3G, MRE11, ORC2, SMCHD1, ATM, ARID1A, MEN1, POLA2, SMARCD1, SAP130, THOC2, BRD8, JUND, DCLRE1B, BPTF, GAR1, SMARCB1, CSNK2A1,
SMARCA4, BEND3, KAT5, AURKA, HMGB1, POLD1, SMAD4, TRIM28, SMAD2, RELA, PPARD, SMARCA1, PPP1CA, JUNB, STAT6, SMC2, SMARCC1, SMARCAD1, TNKS, TAL1, NCOR2, SOX18, PIF1, UHRF2, MLH3,
SP100, MTA1, TFIP11, RBBP4, ORC3, HNRNPCL4, CDC5L, TOX4, RAD1, CITED2, ATR, TAF1L, NUFIP1, DDB1, DNMT3A, NR1H3, CEBPB, HNRNPCL1, SIN3B, THOC1, SUN2, WAPL, NCOA1, SMARCE1, KAT8,
THOC5, HELB, ASH2L, CHAF1A, TTC21B, CHD3, APEX1, RING1, NR1D1, POLE4, RFX3, DCLRE1C, DDX11L8, POLE3, RNF2, CCNB1, POGZ, PPP1R10, H3-3A, IRF4, STAT3

Study: PMC8226033
